# TG(20:1(11Z)/18:2(9Z,12Z)/18:3(9Z,12Z,15Z))

Organism: Homo sapiens
Source: Harmonizome dataset HMDB Metabolites of Enzymes
Set type: metabolite
Association: protein-metabolite associations by manual literature curation
Measurement: association by literature curation

Genes (34):
PNLIP APOA1 LPL PNLIPRP1 DGAT1 CD36 LIPF LIPA CPT1A APOA5 P4HB LIPE PNPLA3 PNPLA4 APOC3 MOGAT3 MOGAT1 LIPG LIPC MOGAT2 PLB1 SLC27A1 CES1 DGAT2 PNLIPRP2
MGLL APOA4 CEL CPT1B CPT2 CETP MTTP APOB APOE

Link: http://www.hmdb.ca/metabolites/HMDB50597
